regulation of compound eye retinal cell programmed cell death (GO:0046669)
Drosophila melanogaster, FlyEnrichr library GO Biological Process GeneRIF Predicted zscore

Set type: genes predicted for the term from their co-expression with genes already linked to it

Genes (117):
dlp, CBP, dac, 18w, wit, exd, knk, Dad, Tollo, modSP, Nrg, sinu, mid, ec, heph, TBPH, bou, eyg, Fas3, Gli, H15, wnd, ab, shf, magu,
Hsp27, rols, Inx3, drl, emc, crb, sn, shg, Lrt, Eph, noc, E(spl)m8-HLH, B-H2, mth, hid, nkd, Inx2, fz2, grh, vari, stan, Nrx-IV, dpp, kkv, fw,
gukh, Dfd, Toll-7, Ser, rn, Dlish, B-H1, klar, dally, salm, eya, esn, Sema2b, ihog, Wnt5, tkv, ogre, so, mirr, Dll, fz, bowl, en, pk, qsm,
Gfat1, salr, Cad96Ca, ed, sdk, br, tnc, hth, trn, numb, Psi, hh, gl, ds, wg, brk, PlexB, sog, Cad99C, CtBP, Egfr, Ance, ss, rst, hbs,
mav, uif, fng, fj, sas, ths, lbl, ato, Cirl, Delta, ci, sano, jing, N, ft, PKD, Act5C
